Gene set: Necrosis
Organism: Homo sapiens
Source: Enrichr library Elsevier Pathway Collection
Set type: genes taking part in a curated pathway
Resource: http://www.transgene.ru/disease-pathways/

Genes (36):
- AIFM1 (apoptosis inducing factor mitochondria associated 1)
- BCL2 (BCL2 apoptosis regulator)
- BIRC2 (baculoviral IAP repeat containing 2)
- CAPN1 (calpain 1)
- CAPN2 (calpain 2)
- CASP3 (caspase 3)
- CASP8 (caspase 8)
- CASP9 (caspase 9)
- CAT (catalase)
- CTSA (cathepsin A)
- CTSD (cathepsin D)
- CYLD (CYLD lysine 63 deubiquitinase)
- FADD (Fas associated via death domain)
- HMGB1 (high mobility group box 1)
- IKBKG (inhibitor of nuclear factor kappa B kinase regulatory subunit gamma)
- LAMP2 (lysosome associated membrane protein 2)
- NOS1 (nitric oxide synthase 1)
- NOX1 (NADPH oxidase 1)
- NSMAF (neutral sphingomyelinase activation associated factor)
- OGDH (oxoglutarate dehydrogenase)
- PARP1 (poly(ADP-ribose) polymerase 1)
- PARP2 (poly(ADP-ribose) polymerase 2)
- PPID (peptidylprolyl isomerase D)
- RIPK1 (receptor interacting serine/threonine kinase 1)
- RIPK3 (receptor interacting serine/threonine kinase 3)
- SMPD2 (sphingomyelin phosphodiesterase 2)
- SOD1 (superoxide dismutase 1)
- TICAM1 (TIR domain containing adaptor molecule 1)
- TICAM2 (TIR domain containing adaptor molecule 2)
- TLR3 (toll like receptor 3)
- TLR4 (toll like receptor 4)
- TNF (tumor necrosis factor)
- TNFRSF1A (TNF receptor superfamily member 1A)
- TRADD (TNFRSF1A associated via death domain)
- TRAF2 (TNF receptor associated factor 2)
- XDH (xanthine dehydrogenase)
